# HP_HYPOPLASIA_OF_THE_PONS

Organism: Homo sapiens
Source: MSigDB 2026.2.Hs, Human Phenotype Ontology

Hypoplasia of the pons. Underdevelopment of the pons. [https://orcid.org/0000-0002-0736-9199]

Members (98):
TRAPPC12, GMPPB, POMK, PCLO, RERE, MARS2, DEPDC5, VPS51, VRK1, STIL, DISP1, SNX14, PRDM13, RTTN, SIX3, PLK4, ASNS, CDON, SMARCA2, EXOSC3, EXOSC9, CRNKL1, PMM2, LARGE1, CDK4,
TUBA1A, AGTPBP1, SEPSECS, EXOSC8, AMPD2, FGF8, BRF1, ADGRG1, ATXN8OS, EPG5, PI4K2A, APC2, ROBO3, MACF1, FEM1B, SKOR2, POMT2, MINPP1, SLC5A6, MAB21L1, TSEN15, PTPMT1, POGZ, STUB1, TBC1D23,
DLL1, POMGNT1, TUBB3, ZIC1, TSEN54, DOCK7, ALG3, TSEN2, PI4KA, FKRP, PIGS, RELN, GAS1, TGIF1, ROBO1, SETD2, ARHGEF2, WNT1, DCC, TSEN34, CASK, PPIL1, FOXH1, PTCH1, SLC25A46,
GLI2, GPHN, CLCN3, MDH1, ZIC2, EXOSC1, CRIPTO, ATXN8, POMT1, UBE2A, B3GALNT2, MED23, ATXN2, GTF3C3, INPP4A, SHH, PPP2R1A, EIF4A2, BORCS8, NODAL, AHCY, TOE1, TUBB2B

Exact source: HP:0012110
